Organism: Homo sapiens
Source: miEAA, miRTarBase mature

microRNAs (1):
- hsa-miR-183-5p

microRNA set: TUBB1
